Phenotype: abnormal susceptibility to prion infection
Species: Mus musculus
Database: Mouse Genome Informatics, Mammalian Phenotype annotations of single-gene genotypes
Description: altered likelihood that an organism will develop ill effects from the small proteinaceous infectious particles which are resistant to inactivation by procedures that modify nucleic acids and which contain an abnormal isoform of a cellular protein that is a major and necessary component
Identifier: MP:0020187
Synonyms: altered susceptibility to prion infection
Parent terms: is a abnormal susceptibility to infection
Child terms with annotated genes: decreased susceptibility to prion infection (2); increased susceptibility to prion infection (3)

Genes whose perturbation gives this phenotype (1):
- Prnp (prion protein): Prnp<tm1Edin>/Prnp<tm1Edin> PMID:10581259; Prnp<tm1Rcm>/Prnp<tm1Rcm> PMID:9462739

Further genes annotated to more specific terms (3):
Pgap4, Atp7a, Cd40lg
